Organism: Homo sapiens
Source: Probes & Drugs

Targets (4):
- ALDH1A1 (aldehyde dehydrogenase 1 family member A1): biochemical pActivity 4.75
- FTL (ferritin light chain): biochemical pActivity 4.85
- HPGD (15-hydroxyprostaglandin dehydrogenase): biochemical pActivity 5.65
- MAPT (microtubule associated protein tau): biochemical pActivity 4.55

Compound: PD230207
